Set: batten
Species: Homo sapiens
Database: Harmonizome dataset GeneRIF Biological Term Annotations
Set type: biological term
Association: gene-biological term associations from literature-supported statements describing functions of genes
Measurement: association by literature curation

Genes (12):
CDKN1A, TPP1, PPARA, SMN2, SMN1, GAD1, POLB, OGG1, CLN9, SNCA, CPS1, CLN3
